# Facies

Organism: Homo sapiens
Source: Harmonizome dataset CTD Gene-Disease Associations
Set type: disease
Association: gene-disease associations by manual literature curation
Measurement: association by literature curation

Genes (8):
- FMR1 (fragile X messenger ribonucleoprotein 1)
- AFF4 (ALF transcription elongation factor 4)
- RAB40AL (RAB40A like)
- ADAMTSL2 (ADAMTS like 2)
- CCBE1 (collagen and calcium binding EGF domains 1)
- JAG1 (jagged canonical Notch ligand 1)
- DNMT3A (DNA methyltransferase 3 alpha)
- TBCE (tubulin folding cofactor E)

Link: http://ctdbase.org/detail.go?type=disease&acc=MESH:D019066
